Ferroptosis
Homo sapiens, miEAA, KEGG mature

microRNAs (795):
hsa-let-7a-5p, hsa-let-7b-5p, hsa-let-7c-5p, hsa-let-7d-5p, hsa-let-7e-5p, hsa-let-7f-5p, hsa-let-7g-5p, hsa-let-7i-5p, hsa-miR-1-3p, hsa-miR-1-5p, hsa-miR-100-5p, hsa-miR-101-3p, hsa-miR-106a-5p, hsa-miR-106b-5p, hsa-miR-107, hsa-miR-10a-3p, hsa-miR-10a-5p, hsa-miR-10b-5p, hsa-miR-1180-3p, hsa-miR-1185-1-3p, hsa-miR-1185-2-3p, hsa-miR-1206, hsa-miR-1207-5p, hsa-miR-122-5p, hsa-miR-1225-3p,
hsa-miR-1227-3p, hsa-miR-1228-3p, hsa-miR-1233-5p, hsa-miR-1237-5p, hsa-miR-124-3p, hsa-miR-1244, hsa-miR-1247-3p, hsa-miR-1249-5p, hsa-miR-1251-3p, hsa-miR-1252-5p, hsa-miR-1255a, hsa-miR-1255b-5p, hsa-miR-125a-5p, hsa-miR-125b-1-3p, hsa-miR-125b-5p, hsa-miR-126-5p, hsa-miR-1260a, hsa-miR-1260b, hsa-miR-1264, hsa-miR-1266-5p, hsa-miR-1273h-5p, hsa-miR-1275, hsa-miR-1277-5p, hsa-miR-1279, hsa-miR-128-3p,
hsa-miR-1281, hsa-miR-1282, hsa-miR-1285-3p, hsa-miR-129-5p, hsa-miR-1291, hsa-miR-1293, hsa-miR-1296-3p, hsa-miR-1296-5p, hsa-miR-1298-5p, hsa-miR-1299, hsa-miR-1301-3p, hsa-miR-1304-3p, hsa-miR-1307-3p, hsa-miR-130a-3p, hsa-miR-130b-3p, hsa-miR-130b-5p, hsa-miR-132-3p, hsa-miR-133a-3p, hsa-miR-1343-5p, hsa-miR-136-5p, hsa-miR-137-3p, hsa-miR-139-3p, hsa-miR-142-3p, hsa-miR-142-5p, hsa-miR-144-3p,
hsa-miR-145-5p, hsa-miR-148a-3p, hsa-miR-148b-3p, hsa-miR-149-3p, hsa-miR-150-3p, hsa-miR-150-5p, hsa-miR-151a-5p, hsa-miR-152-5p, hsa-miR-1537-3p, hsa-miR-154-5p, hsa-miR-155-3p, hsa-miR-155-5p, hsa-miR-15a-5p, hsa-miR-15b-5p, hsa-miR-16-1-3p, hsa-miR-16-5p, hsa-miR-17-3p, hsa-miR-17-5p, hsa-miR-181a-5p, hsa-miR-181b-5p, hsa-miR-181c-5p, hsa-miR-181d-5p, hsa-miR-182-3p, hsa-miR-1827, hsa-miR-185-5p,
hsa-miR-186-3p, hsa-miR-186-5p, hsa-miR-188-3p, hsa-miR-18a-5p, hsa-miR-1909-3p, hsa-miR-190a-3p, hsa-miR-191-5p, hsa-miR-1913, hsa-miR-1915-3p, hsa-miR-192-5p, hsa-miR-193b-3p, hsa-miR-194-3p, hsa-miR-196a-3p, hsa-miR-196a-5p, hsa-miR-1972, hsa-miR-1976, hsa-miR-198, hsa-miR-19a-3p, hsa-miR-19b-3p, hsa-miR-200a-3p, hsa-miR-200b-3p, hsa-miR-200c-3p, hsa-miR-200c-5p, hsa-miR-203a-3p, hsa-miR-203b-3p,
hsa-miR-204-3p, hsa-miR-204-5p, hsa-miR-205-5p, hsa-miR-20a-5p, hsa-miR-20b-5p, hsa-miR-21-5p, hsa-miR-210-3p, hsa-miR-2110, hsa-miR-2113, hsa-miR-2115-3p, hsa-miR-2116-3p, hsa-miR-2117, hsa-miR-212-3p, hsa-miR-212-5p, hsa-miR-214-3p, hsa-miR-214-5p, hsa-miR-215-5p, hsa-miR-216a-3p, hsa-miR-216b-3p, hsa-miR-218-5p, hsa-miR-219b-3p, hsa-miR-22-3p, hsa-miR-221-3p, hsa-miR-221-5p, hsa-miR-222-3p,
hsa-miR-222-5p, hsa-miR-223-3p, hsa-miR-223-5p, hsa-miR-224-3p, hsa-miR-2276-3p, hsa-miR-2355-3p, hsa-miR-24-3p, hsa-miR-25-3p, hsa-miR-2681-3p, hsa-miR-2682-5p, hsa-miR-26a-1-3p, hsa-miR-26a-5p, hsa-miR-26b-5p, hsa-miR-27a-3p, hsa-miR-28-3p, hsa-miR-28-5p, hsa-miR-296-3p, hsa-miR-299-5p, hsa-miR-300, hsa-miR-301a-3p, hsa-miR-301b-3p, hsa-miR-302a-3p, hsa-miR-302a-5p, hsa-miR-302b-3p, hsa-miR-302b-5p,
hsa-miR-302c-3p, hsa-miR-302d-3p, hsa-miR-302d-5p, hsa-miR-302e, hsa-miR-302f, hsa-miR-3065-5p, hsa-miR-3074-5p, hsa-miR-30a-5p, hsa-miR-30b-3p, hsa-miR-30b-5p, hsa-miR-30c-1-3p, hsa-miR-30c-2-3p, hsa-miR-30c-5p, hsa-miR-30d-5p, hsa-miR-30e-5p, hsa-miR-3122, hsa-miR-3126-5p, hsa-miR-3127-3p, hsa-miR-3127-5p, hsa-miR-3133, hsa-miR-3135b, hsa-miR-3140-5p, hsa-miR-3150a-3p, hsa-miR-3152-5p, hsa-miR-3155a,
hsa-miR-3155b, hsa-miR-3156-3p, hsa-miR-3158-5p, hsa-miR-3163, hsa-miR-3165, hsa-miR-3173-3p, hsa-miR-3175, hsa-miR-3180-5p, hsa-miR-3183, hsa-miR-3185, hsa-miR-3187-3p, hsa-miR-3187-5p, hsa-miR-3190-5p, hsa-miR-3192-5p, hsa-miR-32-5p, hsa-miR-320a-3p, hsa-miR-320c, hsa-miR-324-3p, hsa-miR-324-5p, hsa-miR-328-3p, hsa-miR-329-3p, hsa-miR-329-5p, hsa-miR-330-3p, hsa-miR-331-3p, hsa-miR-335-5p,
hsa-miR-339-5p, hsa-miR-33a-5p, hsa-miR-33b-5p, hsa-miR-340-5p, hsa-miR-342-3p, hsa-miR-34a-5p, hsa-miR-34b-5p, hsa-miR-3529-3p, hsa-miR-3606-3p, hsa-miR-3609, hsa-miR-3612, hsa-miR-3613-3p, hsa-miR-3614-3p, hsa-miR-3614-5p, hsa-miR-362-3p, hsa-miR-3622a-3p, hsa-miR-3622b-3p, hsa-miR-363-3p, hsa-miR-363-5p, hsa-miR-3652, hsa-miR-3658, hsa-miR-365a-3p, hsa-miR-3662, hsa-miR-3663-5p, hsa-miR-3664-3p,
hsa-miR-3666, hsa-miR-3667-3p, hsa-miR-3667-5p, hsa-miR-3668, hsa-miR-367-3p, hsa-miR-3679-3p, hsa-miR-3680-3p, hsa-miR-3680-5p, hsa-miR-3681-3p, hsa-miR-3681-5p, hsa-miR-3682-3p, hsa-miR-3689a-3p, hsa-miR-3689b-3p, hsa-miR-3689c, hsa-miR-3689d, hsa-miR-369-3p, hsa-miR-3691-5p, hsa-miR-3714, hsa-miR-371a-5p, hsa-miR-371b-5p, hsa-miR-372-3p, hsa-miR-372-5p, hsa-miR-373-3p, hsa-miR-373-5p, hsa-miR-374a-5p,
hsa-miR-374b-5p, hsa-miR-375-3p, hsa-miR-377-3p, hsa-miR-377-5p, hsa-miR-378a-3p, hsa-miR-382-5p, hsa-miR-383-5p, hsa-miR-3909, hsa-miR-3910, hsa-miR-3913-3p, hsa-miR-3913-5p, hsa-miR-3918, hsa-miR-3921, hsa-miR-3922-5p, hsa-miR-3926, hsa-miR-3927-3p, hsa-miR-3929, hsa-miR-3936, hsa-miR-3941, hsa-miR-3973, hsa-miR-3978, hsa-miR-409-3p, hsa-miR-410-3p, hsa-miR-412-3p, hsa-miR-423-3p,
hsa-miR-423-5p, hsa-miR-4252, hsa-miR-4257, hsa-miR-4271, hsa-miR-4276, hsa-miR-4277, hsa-miR-4279, hsa-miR-4282, hsa-miR-4283, hsa-miR-4284, hsa-miR-4286, hsa-miR-4287, hsa-miR-429, hsa-miR-4295, hsa-miR-4306, hsa-miR-431-5p, hsa-miR-4311, hsa-miR-4312, hsa-miR-4313, hsa-miR-4314, hsa-miR-4319, hsa-miR-4321, hsa-miR-4327, hsa-miR-433-5p, hsa-miR-4421,
hsa-miR-4430, hsa-miR-4432, hsa-miR-4434, hsa-miR-4435, hsa-miR-4437, hsa-miR-4443, hsa-miR-4446-3p, hsa-miR-4448, hsa-miR-4451, hsa-miR-4458, hsa-miR-4468, hsa-miR-4469, hsa-miR-4477a, hsa-miR-4478, hsa-miR-448, hsa-miR-4483, hsa-miR-4485-5p, hsa-miR-4488, hsa-miR-4492, hsa-miR-4495, hsa-miR-4496, hsa-miR-4498, hsa-miR-449c-5p, hsa-miR-4500, hsa-miR-450a-1-3p,
hsa-miR-450b-5p, hsa-miR-4510, hsa-miR-4511, hsa-miR-4512, hsa-miR-4516, hsa-miR-4518, hsa-miR-451b, hsa-miR-4524a-3p, hsa-miR-4524b-3p, hsa-miR-4525, hsa-miR-4531, hsa-miR-4534, hsa-miR-454-3p, hsa-miR-455-3p, hsa-miR-4635, hsa-miR-4638-5p, hsa-miR-4640-3p, hsa-miR-4640-5p, hsa-miR-4644, hsa-miR-4646-5p, hsa-miR-4649-3p, hsa-miR-4650-5p, hsa-miR-4651, hsa-miR-4653-3p, hsa-miR-4653-5p,
hsa-miR-4655-5p, hsa-miR-4659a-3p, hsa-miR-4659b-3p, hsa-miR-466, hsa-miR-4665-5p, hsa-miR-4670-5p, hsa-miR-4672, hsa-miR-4682, hsa-miR-4685-3p, hsa-miR-4685-5p, hsa-miR-4687-5p, hsa-miR-4691-5p, hsa-miR-4696, hsa-miR-4697-3p, hsa-miR-4697-5p, hsa-miR-4701-5p, hsa-miR-4705, hsa-miR-4708-3p, hsa-miR-4709-5p, hsa-miR-4713-5p, hsa-miR-4714-5p, hsa-miR-4719, hsa-miR-4721, hsa-miR-4722-3p, hsa-miR-4722-5p,
hsa-miR-4723-3p, hsa-miR-4723-5p, hsa-miR-4724-5p, hsa-miR-4725-3p, hsa-miR-4725-5p, hsa-miR-4726-3p, hsa-miR-4726-5p, hsa-miR-4728-5p, hsa-miR-4729, hsa-miR-4731-5p, hsa-miR-4733-3p, hsa-miR-4733-5p, hsa-miR-4736, hsa-miR-4738-3p, hsa-miR-4753-3p, hsa-miR-4753-5p, hsa-miR-4761-5p, hsa-miR-4763-3p, hsa-miR-4766-5p, hsa-miR-4768-3p, hsa-miR-4773, hsa-miR-4774-3p, hsa-miR-4777-3p, hsa-miR-4781-3p, hsa-miR-4787-3p,
hsa-miR-4789-3p, hsa-miR-4789-5p, hsa-miR-4790-3p, hsa-miR-4793-3p, hsa-miR-4794, hsa-miR-4795-3p, hsa-miR-4795-5p, hsa-miR-4796-3p, hsa-miR-4798-3p, hsa-miR-484, hsa-miR-485-3p, hsa-miR-485-5p, hsa-miR-488-3p, hsa-miR-488-5p, hsa-miR-489-3p, hsa-miR-490-3p, hsa-miR-491-5p, hsa-miR-494-3p, hsa-miR-495-3p, hsa-miR-498-5p, hsa-miR-5001-5p, hsa-miR-5003-5p, hsa-miR-5008-5p, hsa-miR-500a-3p, hsa-miR-5010-3p,
hsa-miR-5010-5p, hsa-miR-5011-3p, hsa-miR-5011-5p, hsa-miR-504-5p, hsa-miR-5047, hsa-miR-505-5p, hsa-miR-506-3p, hsa-miR-506-5p, hsa-miR-507, hsa-miR-508-5p, hsa-miR-5089-5p, hsa-miR-512-3p, hsa-miR-513a-3p, hsa-miR-513b-3p, hsa-miR-513c-3p, hsa-miR-513c-5p, hsa-miR-514b-5p, hsa-miR-515-5p, hsa-miR-5189-5p, hsa-miR-518a-5p, hsa-miR-518c-3p, hsa-miR-518c-5p, hsa-miR-5193, hsa-miR-5195-3p, hsa-miR-5196-3p,
hsa-miR-5197-5p, hsa-miR-519a-3p, hsa-miR-519b-3p, hsa-miR-519c-3p, hsa-miR-519d-3p, hsa-miR-519d-5p, hsa-miR-519e-5p, hsa-miR-520a-3p, hsa-miR-520a-5p, hsa-miR-520b-3p, hsa-miR-520c-3p, hsa-miR-520d-3p, hsa-miR-520e-3p, hsa-miR-520g-3p, hsa-miR-520h, hsa-miR-525-5p, hsa-miR-526b-3p, hsa-miR-526b-5p, hsa-miR-527, hsa-miR-532-3p, hsa-miR-539-5p, hsa-miR-548a-5p, hsa-miR-548ab, hsa-miR-548ac, hsa-miR-548ad-5p,
hsa-miR-548ae-3p, hsa-miR-548ae-5p, hsa-miR-548ag, hsa-miR-548ah-3p, hsa-miR-548ah-5p, hsa-miR-548ai, hsa-miR-548aj-3p, hsa-miR-548aj-5p, hsa-miR-548ak, hsa-miR-548am-3p, hsa-miR-548am-5p, hsa-miR-548ap-5p, hsa-miR-548aq-3p, hsa-miR-548aq-5p, hsa-miR-548ar-5p, hsa-miR-548as-5p, hsa-miR-548at-5p, hsa-miR-548au-3p, hsa-miR-548au-5p, hsa-miR-548ay-5p, hsa-miR-548az-5p, hsa-miR-548b-5p, hsa-miR-548ba, hsa-miR-548bb-3p, hsa-miR-548bb-5p,
hsa-miR-548c-3p, hsa-miR-548c-5p, hsa-miR-548d-3p, hsa-miR-548d-5p, hsa-miR-548e-5p, hsa-miR-548f-5p, hsa-miR-548g-5p, hsa-miR-548h-3p, hsa-miR-548h-5p, hsa-miR-548i, hsa-miR-548j-3p, hsa-miR-548j-5p, hsa-miR-548m, hsa-miR-548n, hsa-miR-548o-5p, hsa-miR-548s, hsa-miR-548t-5p, hsa-miR-548w, hsa-miR-548x-3p, hsa-miR-548x-5p, hsa-miR-548y, hsa-miR-548z, hsa-miR-550a-3p, hsa-miR-551b-5p, hsa-miR-557,
hsa-miR-5571-5p, hsa-miR-5579-5p, hsa-miR-5580-3p, hsa-miR-5582-3p, hsa-miR-5584-3p, hsa-miR-5587-3p, hsa-miR-5587-5p, hsa-miR-5589-3p, hsa-miR-5589-5p, hsa-miR-559, hsa-miR-5590-3p, hsa-miR-5590-5p, hsa-miR-561-3p, hsa-miR-5680, hsa-miR-5681a, hsa-miR-5683, hsa-miR-5688, hsa-miR-5692a, hsa-miR-5692b, hsa-miR-5692c, hsa-miR-5693, hsa-miR-5694, hsa-miR-5695, hsa-miR-5698, hsa-miR-5699-3p,
hsa-miR-570-5p, hsa-miR-5702, hsa-miR-5703, hsa-miR-574-5p, hsa-miR-578, hsa-miR-580-3p, hsa-miR-580-5p, hsa-miR-582-5p, hsa-miR-586, hsa-miR-587, hsa-miR-588, hsa-miR-595, hsa-miR-597-3p, hsa-miR-603, hsa-miR-605-5p, hsa-miR-6069, hsa-miR-607, hsa-miR-6070, hsa-miR-6079, hsa-miR-608, hsa-miR-6086, hsa-miR-610, hsa-miR-612, hsa-miR-6126, hsa-miR-6127,
hsa-miR-6128, hsa-miR-6129, hsa-miR-6130, hsa-miR-6131, hsa-miR-6132, hsa-miR-6133, hsa-miR-615-3p, hsa-miR-616-5p, hsa-miR-618, hsa-miR-619-5p, hsa-miR-622, hsa-miR-625-5p, hsa-miR-627-5p, hsa-miR-629-3p, hsa-miR-633, hsa-miR-636, hsa-miR-638, hsa-miR-646, hsa-miR-650, hsa-miR-6500-3p, hsa-miR-6501-3p, hsa-miR-6504-3p, hsa-miR-6506-5p, hsa-miR-6507-5p, hsa-miR-651-3p,
hsa-miR-6512-3p, hsa-miR-6513-5p, hsa-miR-6514-5p, hsa-miR-652-3p, hsa-miR-655-5p, hsa-miR-656-3p, hsa-miR-660-3p, hsa-miR-661, hsa-miR-663a, hsa-miR-664a-5p, hsa-miR-665, hsa-miR-670-3p, hsa-miR-6720-5p, hsa-miR-6722-3p, hsa-miR-6727-3p, hsa-miR-6729-3p, hsa-miR-6730-5p, hsa-miR-6731-5p, hsa-miR-6734-3p, hsa-miR-6741-3p, hsa-miR-6742-3p, hsa-miR-6744-5p, hsa-miR-6745, hsa-miR-6747-3p, hsa-miR-6749-3p,
hsa-miR-6751-5p, hsa-miR-6752-3p, hsa-miR-6752-5p, hsa-miR-6753-5p, hsa-miR-6755-3p, hsa-miR-6756-3p, hsa-miR-6756-5p, hsa-miR-6758-5p, hsa-miR-676-3p, hsa-miR-6760-5p, hsa-miR-6763-5p, hsa-miR-6764-5p, hsa-miR-6766-5p, hsa-miR-6768-5p, hsa-miR-6769b-3p, hsa-miR-6771-3p, hsa-miR-6775-3p, hsa-miR-6776-5p, hsa-miR-6777-5p, hsa-miR-6778-3p, hsa-miR-6778-5p, hsa-miR-6779-5p, hsa-miR-6780a-5p, hsa-miR-6780b-5p, hsa-miR-6783-5p,
hsa-miR-6785-5p, hsa-miR-6788-5p, hsa-miR-6791-3p, hsa-miR-6792-3p, hsa-miR-6795-3p, hsa-miR-6797-5p, hsa-miR-6799-5p, hsa-miR-6801-5p, hsa-miR-6802-3p, hsa-miR-6803-5p, hsa-miR-6808-5p, hsa-miR-6809-3p, hsa-miR-6814-5p, hsa-miR-6821-3p, hsa-miR-6822-3p, hsa-miR-6825-5p, hsa-miR-6826-3p, hsa-miR-6826-5p, hsa-miR-6829-3p, hsa-miR-6831-5p, hsa-miR-6835-3p, hsa-miR-6835-5p, hsa-miR-6836-5p, hsa-miR-6837-5p, hsa-miR-6840-3p,
hsa-miR-6842-5p, hsa-miR-6843-3p, hsa-miR-6844, hsa-miR-6845-3p, hsa-miR-6846-5p, hsa-miR-6847-5p, hsa-miR-6848-3p, hsa-miR-6848-5p, hsa-miR-6849-3p, hsa-miR-6849-5p, hsa-miR-6851-5p, hsa-miR-6852-3p, hsa-miR-6856-3p, hsa-miR-6856-5p, hsa-miR-6859-3p, hsa-miR-6860, hsa-miR-6864-5p, hsa-miR-6867-3p, hsa-miR-6867-5p, hsa-miR-6868-5p, hsa-miR-6870-5p, hsa-miR-6871-5p, hsa-miR-6873-5p, hsa-miR-6874-5p, hsa-miR-6875-3p,
hsa-miR-6875-5p, hsa-miR-6878-5p, hsa-miR-6879-3p, hsa-miR-6880-5p, hsa-miR-6882-5p, hsa-miR-6883-5p, hsa-miR-6884-5p, hsa-miR-6887-3p, hsa-miR-6889-5p, hsa-miR-6890-3p, hsa-miR-6891-5p, hsa-miR-6892-3p, hsa-miR-6893-5p, hsa-miR-6895-3p, hsa-miR-6895-5p, hsa-miR-7-1-3p, hsa-miR-7-2-3p, hsa-miR-7-5p, hsa-miR-7106-5p, hsa-miR-7109-5p, hsa-miR-7110-5p, hsa-miR-7111-3p, hsa-miR-7111-5p, hsa-miR-7113-3p, hsa-miR-7150,
hsa-miR-7160-5p, hsa-miR-744-5p, hsa-miR-760, hsa-miR-762, hsa-miR-766-3p, hsa-miR-767-5p, hsa-miR-769-5p, hsa-miR-7703, hsa-miR-7845-5p, hsa-miR-7846-3p, hsa-miR-7848-3p, hsa-miR-7854-3p, hsa-miR-7976, hsa-miR-8057, hsa-miR-8068, hsa-miR-8071, hsa-miR-8073, hsa-miR-8077, hsa-miR-8082, hsa-miR-8084, hsa-miR-8085, hsa-miR-8485, hsa-miR-874-5p, hsa-miR-875-3p, hsa-miR-887-5p,
hsa-miR-889-5p, hsa-miR-892c-5p, hsa-miR-9-5p, hsa-miR-922, hsa-miR-924, hsa-miR-92a-1-5p, hsa-miR-92a-2-5p, hsa-miR-92a-3p, hsa-miR-92b-3p, hsa-miR-93-3p, hsa-miR-93-5p, hsa-miR-937-5p, hsa-miR-939-3p, hsa-miR-939-5p, hsa-miR-940, hsa-miR-941, hsa-miR-942-5p, hsa-miR-96-3p, hsa-miR-96-5p, hsa-miR-98-5p
